Compound: Cisatracurium besylate
Species: Homo sapiens
Database: DSigDB
Evidence: approved drug, ChEMBL activity

Targets (1):
- CYP3A4 (cytochrome P450 family 3 subfamily A member 4): Potency 10000.0 nM; AC50 10000.0 nM
